Organism: Gallus gallus
Source: Gene Ontology annotations
Aspect: biological process
Evidence codes: IEA electronic annotation

Genes annotated directly (2):
- ACTA2 (actin, alpha 2, smooth muscle, aorta): involved in, IEA
- NOTCH1 (notch 1): involved in, IEA

GO term: glomerular mesangial cell development
The process whose specific outcome is the progression of a glomerular mesangial cell in the kidney over time, from its formation to the mature structure.
Identifier: GO:0072144
Parent terms: is a epithelial cell development; is a mesangial cell development; part of glomerular mesangial cell differentiation
